# childhood medulloblastoma

Organism: Mus musculus
Source: Alliance of Genome Resources disease annotations
Evidence codes: IEA electronic annotation

Associated genes (3):
- Ddx3x (DEAD box helicase 3, X-linked): implicated via orthology, IEA based on DED1 (Sce)
- Ddx3y (DEAD box helicase 3, Y-linked): implicated via orthology, IEA based on DED1 (Sce)
- D1Pas1 (DNA segment, Chr 1, Pasteur Institute 1): implicated via orthology, IEA based on DED1 (Sce)

Identifier: DOID:3869
Synonyms: childhood medulloblastomas; pediatric medulloblastoma
Parent terms: is a medulloblastoma
